Organism: Homo sapiens
Source: Harmonizome dataset PFOCR Pathway Figure Associations 2024
Set type: pathway
Association: protein-pathway associations extracted from figures in published literature
Measurement: association by literature curation

Genes (13):
SYK RASGRP3 BTK CD19 PLCG2 GSK3B BLNK CD72 LYN CD22 BCL10 GRB2 CD81

Set: PMC2945950__F5
Moral graph Dm obtained from BCR pathway (Pathway Figure Optical Character Recognition, )
Study: PMC2945950
Link: https://pfocr.wikipathways.org/figures/PMC2945950__F5.html
